# natural killer cell

Organism: Homo sapiens
Source: Harmonizome dataset TISSUES Experimental Tissue Protein Expression Evidence Scores
Set type: tissue
Association: protein-tissue associations by integrating evidence from experimental studies
Measurement: association by data aggregation

A large granular lymphocyte capable of killing a tumor or microbial cell without prior exposure to the target cell and without having it presented with or marked by a histocompatibility antigen. (BRENDA Tissue and Enzyme Source Ontology, BTO_0000914)

Genes (346):
SYNE2, GCC1, NHERF4, KCNG3, TPR, TRGC2, CAMSAP1, EXOC5, NUMA1, IQGAP3, NRIP1, GPI, COQ10A, CIBAR1, ATOSA, RB1, AHNAK, KIF20B, RNF17, EIF3A, PRPF8, VCL, CLTC, CLTCL1, P4HA1,
AMPD3, DOCK6, LRPPRC, PHLDB2, PREX1, GCN1, ANXA6, EEA1, INPP5D, RNF41, VCP, ATM, LMNB2, PTPRC, COPA, SPATA17, ACTN1, RAD50, SDF4, IQGAP2, IGF2R, IQGAP1, EFTUD2, NES, EHD3,
IER2, SRP14, KRT25, LASP1, KRT24, KRT27, DTNB, KRT26, PFDN5, EHD1, IFITM1, RPS15A, TCFL5, GNLY, RPS3A, DDB1, JUND, PDIA2, KIF23, PDIA3, PDIA4, CX3CR1, DPPA2, KRT28, APOBR,
DAB2IP, SH3BGRL3, HLA-DPB1, IARS1, RPL27A, CCT5, CCT3, CCT2, CCT8, LITAF, CORO1A, MYOM2, CSE1L, TSC22D3, NKG7, MSN, CCL5, G6PD, RPL39, HADHA, RPL34, RPL35, NUP210L, RPL32, RPL30,
KTN1, RPLP1, RPLP2, MYD88, NPM1, USP7, SFPQ, CCND3, RPS27A, SH3BP1, HSP90AA1, HSPA5, HSPA8, SLC25A6, PNPLA8, ARPC2, FAU, SART3, TRIR, CNOT1, RASAL2, ATP5PB, ID2, NFKBIA, RPS7,
RPS6, DUSP1, DUSP2, TPT1, SYNGAP1, CAPN1, TYROBP, SND1, RPL10A, SRGN, TPP2, RPS5, RPS3, RPS9, RPS8, RPL28, RPL24, RPL27, RPL23, KLRF1, RUNX3, GZMB, RPL36A, EEF2, MTHFD1,
RPS13, RPS11, RPS16, RPS15, RPS14, UCP2, ARHGDIB, RPL41, YARS1, ALB, LAPTM5, SF3B3, TMA7, NUCLEOLIN, CLGN, RPS19, RPS18, GGACT, RPL14, RPL17, RPL11, RPL19, PLEKHA7, ADGRG1, GZMA,
RPS26P6, PTP4A2, EIF4A2, IRF7, VIM, SMARCA2, SMARCA5, CUL3, APMAP, TMSB4XP8, AKAP13, CST7, DOCK10, DOCK11, CKAP5, HNRNPK, HNRNPM, OAZ1, URI1, RPL8, PGK1, SNX32, RPS23, RPS21, RPS28,
RPS29, GLG1, TMSB4X, WDR1, COX6A1, RPL9, RPL6, ESYT2, KLRB1, RACK1, FTH1, S100A10, ITGAL, GRTP1, PSMD2, DHX15, NOP53, RPL4, RPL5, ACO2, JAK1, KLF2, EPRS1, SUPT16H, NUP210,
RPS25, RPS24, SLK, SNRPD2, CD247, TRBC1, TRBC2, STIP1, UBA52, HSPD1, PDXP, GDI2, BTG1, SH3KBP1, VPS13C, RPL17P9, RPL18A, KRT37, XRCC5, XRCC6, UBA6, UBA1, HOPX, RPL37A, AP2B1,
EFHD2, ANP32B, DAB1, HCLS1, RPS26, ANKRD20A1, ANKRD20A3P, PLAC8, NR6A1, FERMT3, DCTN1, ITGB2, ITGB7, FGB, ZNF33A, CALM2, S100A4, EEF1B2, XPO1, FCGR3A, RHOA, RBFOX2, C1orf35, RPL37, MYO9B,
STAG1, SLFN5, RPL35A, PFN1, DDAH2, GALNT9, ZFP36, COPB1, COPB2, NEFH, UGGT1, P4HB, RASSF5, CAP1, HSP90B1, IL2RB, U2SURP, RECQL, ACTR3, EIF1, MYO1D, MYO1G, NBEAL2, SPON2, MYL6,
ABHD17AP1, CAND1, RAC2, EIF3L, UTRN, PYGB, ANXA2, ATP5F1A, PRF1, LMNB1, ATP5F1E, KRT18, ABHD17A, CYBA, ARHGAP45, RAP1B, H3-3A, B2M, PSAP, TXNIP, CLIC1, AP2A1, ARHGAP22, H3-5, H3-3B,
ACLY, PRPF6, ARL6IP5, LONP1, TKT, UBR4, TOMM7, EIF3F, CHCHD2P9, ANXA1, UBC, UBB, TMSB10, TRIM28, TRIM29, MYL12A, CANX, DDX5, HLA-E, IPO5, NUP93
